GTP binding
Bos taurus, Gene Ontology annotations

Binding to GTP, guanosine triphosphate.

Identifier: GO:0005525
Parent terms: is a guanyl ribonucleotide binding; is a purine ribonucleoside triphosphate binding; is a anion binding
Aspect: molecular function
Evidence codes: IBA biological aspect of ancestor; IDA direct assay; IEA electronic annotation; IMP mutant phenotype; ISS sequence or structural similarity

Genes annotated directly (5):
- GNAT1 (G protein subunit alpha transducin 1): enables, IMP PMID:11024022; IDA PMID:9498812; IEA
- ABCA4 (ATP binding cassette subfamily A member 4): enables, IDA PMID:9092582
- EIF2B2 (eukaryotic translation initiation factor 2B subunit beta): enables, ISS
- RABL3 (RAB, member of RAS oncogene family like 3): enables, ISS; IEA
- TUBA1B (tubulin, alpha 1b): enables, IEA; IBA; ISS

Genes annotated directly: enables, IEA; ISS (16):
- RAB8A (RAB8A, member RAS oncogene family)
- RAP1B (RAP1B, member of RAS oncogene family)
- RAN (RAN, member RAS oncogene family)
- RAB21 (RAB21, member RAS oncogene family)
- RAB5A (RAB5A, member RAS oncogene family)
- RAB1B (RAB1B, member RAS oncogene family)
- LSG1 (large 60S subunit nuclear export GTPase 1)
- TGM2 (transglutaminase 2)
- SEPTIN12 (septin 12)
- RHEB (Ras homolog, mTORC1 binding)
- GTPBP1 (GTP binding protein 1)
- RAB13 (RAB13, member RAS oncogene family)
- SRP54 (signal recognition particle 54)
- NOA1A (nitric oxide associated 1 A)
- GNAI1 (G protein subunit alpha i1)
- TUFM (Tu translation elongation factor, mitochondrial)

Genes annotated directly: enables, IEA (221):
A0A3Q1NCE9, A0AAA9RZ99, A0AAA9SDR5, A0AAA9SGM6, A0AAA9SJW2, A0AAA9T323, A0AAA9TIT2, A0AAF6YGX9, ADSS1, ADSS2, AGAP1, AGAP2, ARF5, ARF6, ARFRP1, ARHGAP35, ARL10, ARL13A, ARL13B, ARL15, ARL16, ARL4C, ARL5B, ARL8A, ARL8B,
ARL9, ATL3, BMS1, CPLANE2, DAPK1, DIRAS1, DIRAS2, DIRAS3, DNAJC27, DNM1, DNM1L, DNM2, DNM3, EEF1A1, EEF1A2, EEF2, EEFSEC, EFL1, EFTUD2, EHD1, EHD2, EHD3, EHD4, EIF2S3, EIF5B,
ERAL1, ERAS, G3N118, G3N168, G5E619, GEM, GFM1, GFM2, GIMAP1, GIMAP4, GIMAP5, GIMAP6, GIMAP8, GIMD1, GMPPB, GNA12, GNA13, GNA15, GNAI2, GNAL, GNAO1, GNAQ, GNAS, GNAT2, GNAT3,
GNL1, GNL2, GNL3, GNL3L, GSPT1, GSPT2, GTPBP2, GTPBP3, GTPBP4, GTPBP8, GUF1, HBS1L, HRAS, IFI47, IRGC, IRGQ, KRAS, LOC100125415, LOC100295712, LOC100298830, LOC101903126, LOC132342096, LOC132344293, LOC132344468, LOC132346044,
LOC507055, LOC510988, LOC511617, LOC512867, LOC530031, LOC530077, LOC533307, LOC533657, LOC613985, LOC614871, LOC616304, LOC616722, LOC768255, LOC789148, LRRK1, LRRK2, MFHAS1, MFN1, MFN2, MMAA, MRAS, MTG1, MTG2, MTIF2, MX1,
MX2, NKIRAS1, NKIRAS2, NRAS, OLA1, OPA1, PCK1, PCK2, PIP4K2B, RAB10, RAB12, RAB14, RAB15, RAB17, RAB19, RAB1A, RAB20, RAB23, RAB24, RAB27A, RAB29, RAB31, RAB32, RAB33B, RAB34,
RAB35, RAB36, RAB37, RAB38, RAB3A, RAB3B, RAB3C, RAB40B, RAB40C, RAB4B, RAB5B, RAB6A, RAB7A, RAB7B, RAB8B, RAB9A, RAB9B, RABL2B, RAC3, RALA, RALB, RAP1A, RAP2A, RAP2B, RAP2C,
RASD1, RASD2, RASL10A, RASL10B, RASL11A, RASL11B, RASL12, REM1, REM2, RERG, RERGL, RHEBL1, RHOBTB3, RHOG, RHOG2, RHOJ, RHOQ, RIT1, RND3, RNGTT, RP2, RRAGC, RRAS, RRAS2, SAR1A,
SAR1B, SEPTIN1, SEPTIN10, SEPTIN11, SEPTIN14, SEPTIN2, SEPTIN3, SEPTIN4, SEPTIN5, SEPTIN6, SEPTIN7, SEPTIN8, SEPTIN9, SRL, SRPRA, SRPRB, SUCLG2, THG1L, TUBB1, TUBD1, URGCP

Genes annotated directly: enables, IEA; IBA (75):
TUBB6, RAB18, CRACR2A, ARL4D, RRAD, TRIM23, TUBB, RHOV, A0A3Q1M9Q8, LOC539009, RHOF, ARF2, TUBA3E, RAC2, GTPBP10, RASEF, CDC42, TUBA1A, RHOBTB1, ARL14, ARF4, RAB2A, ARL5A, RRAGD, G3MYK6,
RHOBTB2, LOC132342100, TUBB2B, RRAGB, TUBA4A, RHOH, RAB11A, TUBG2, RHOB, TUBA1C, TUBA1D, RAB42, RHOU, TUBB4A, RAB25, TUBAL3, TUBG1, RAB33A, RHOT2, TUBB4B, RAB39A, LOC112443216, TUBA8, RABL6, ATL2,
DRG1, LOC507930, ARL11, LOC782966, RAB30, RAB5C, ARF3, TUBE1, RAB43, IFT27, LOC513659, RND1, GBP1, RAB22A, RAB39B, ARL6, RAB6B, RHOC, DRG2, ARF1, RND2, RAB44, RHOD, ARL2, LOC107131333

Genes annotated directly: enables, IEA; ISS; IBA (15):
- ARL1 (ADP ribosylation factor like GTPase 1)
- ARL3 (ADP ribosylation factor like GTPase 3)
- ARL4A (ADP ribosylation factor like GTPase 4A)
- ATL1 (atlastin GTPase 1)
- RAB11B (RAB11B, member RAS oncogene family)
- RAB26 (RAB26, member RAS oncogene family)
- RAB27B (RAB27B, member RAS oncogene family)
- RAB28 (RAB28, member RAS oncogene family)
- RAB4A (RAB4A, member RAS oncogene family)
- RAC1 (Rac family small GTPase 1)
- RHOA (ras homolog family member A)
- RHOT1 (ras homolog family member T1)
- RNF112 (ring finger protein 112)
- RRAGA (Ras related GTP binding A)
- TUBB3 (tubulin beta 3 class III)
